CLOCK (clock circadian regulator) (part 4 of 5)
Homo sapiens, GTRD 20.06

Method: at least one ChIP-seq meta-cluster of the factor in the promoter, -1000 to +100 bp from the transcription start site

Bound genes, continued:
IGFL4, LOC124909376, RB1, ZNF350, MST1R, SLC25A36, PARP12, EP300-AS1, PPAN-P2RY11, SYNGAP1, DPH5, AC135050.5, JUND, ZNF627, ENSG00000268034, C19orf18, PRR4, CDC50A, UBE2V1, KDM4C, UBR2, RAD54B, MS4A6A, SLC35A3, SP2,
ENSG00000260664, AL139412.1, AC105935.2, MGAT4B, REX1BD, RNU4-86P, CNTNAP2, ELK1, ENSG00000260572, ERGIC1, AC006115.1, ADPGK, NOL4L, LOHAN2, COL7A1, FBXL9P, METTL26, RN7SKP192, AC063944.3, GANC, ACRBP, SLC39A13, FBXW4, TYROBP, LINC01694,
LOC100422497, ENSG00000279140, SRPX, PCBP4, COQ8B, MIR1224, AC074044.1, RNA5SP78, ENSG00000258790, ZNF681, IGF1R, NBR2, LOC645967, RAB11B-AS1, AC011747.2, LRRC1, PFKFB2, MCM9, MRAP-AS1, ARL13B, TM4SF20, METTL25, AL357078.1, ILKAP, ENSG00000224751,
MGME1, EEF1AKMT1, HLA-J, SYT16, CBLB, NCAPG2, ENSG00000202512, PLEKHG6, ENSG00000273217, LINC00543, KRTAP19-4, HKDC1, ZNF740, IGLV1-40, TTC39B, KAT2A, PACRGL, DCAKD, AC092535.4, RPL29P34, NOL3, TCF19, BRD3, PDE8A, HOMEZ,
PC, RFC4, YAP1, ENSG00000275361, CSNK2A3, CLK4, LOC124902723, LARP6, ENSG00000204011, S100PBP, BTF3L4, LYNX1, IMP3, HSD11B1L, ZNF84-DT, SCMH1-DT, CLIC4, ENSG00000260233, LINC01089, ENSG00000272645, ACY1, MTCO1P3, TST, ICE2, NFAT5,
CHP1, ENSG00000277941, ID2, BMP2K, CCND1, C2orf68, ABHD14A-ACY1, LLGL2, HIPK1, PDXK, SRF, MYO9B, PITX2, HPSE, AL022341.2, SOCS6, ZSCAN5A, PLEKHA6, ACOT7, RPS5P6, APEH, AC015871.4, PCLO, MT-TI, ANKRD11-AS2,
CENPF, AC009704.2, BCL2L12, BCL11A, ACBD5, FLOT1, PARAIL, HEATR5A, MANF, SLC4A1AP, NT5DC4, CHMP4A, GSC, IRF2-DT, TMEM43, PDAP1, RAPGEF2, KLHL7, PICALM, NOL6, FERMT3, CMTR1, NDUFS6, ENSG00000270866, MOGAT2,
ENSG00000260806, C5orf22, TTLL7, RN7SL318P, ENSG00000233008, ENSG00000232098, DVL2, AL591848.3, TRAF5, MIR4425, HARBI1, SSPOP, AL360169.1, TRAF1, ENSG00000267125, AC104237.1, CENPK, DRD3, VAPB, SEC23B, DDX59, PRMT6, AC002310.4, HYPK, IHO1,
ZNF557, KCNT1, CDIPT, SERTAD3, CDKN2A, SIRPB3P, AMN1, MAPKAPK3, ASAP1, SUMF2, PNPLA6, PPP1R13L, ASXL3, TBC1D26, PGR, SSR4P1, ENSG00000231170, SHISA7, RAMAC, TIA1, PIGBOS1, KIAA1549L, NAV2, ENSG00000111671, ENSG00000252839,
ZNF37BP, SLC25A44, NEIL1, EXOC6B, ENSG00000224786, ZNF26, ABRA, LNCATV, SLC7A10, ANKRD2, SLC22A2, TRIM67-AS1, BCKDHA, CFLAR, SBDS, ENSG00000267506, MLST8, PTS, DUSP6, GABPA, POFUT4, GDNF, EEF1A1P23, NFE2L1, TGFB2,
TRMT112, NPAS4, ZNF207, ANTXR2, RAB21, TNIP3, CCNB1, C3orf85, PIK3R1, FAM228B, ITGAM, SVIL-AS1, GPRIN2, ZSWIM8, PLEKHB2, LINC01393, CAPNS1, ZC3H12A, ZNF793, IMPA2, HGS, MED11, LINC00618, FRG1HP, BMP2K-DT,
WDR26, AC073578.2, CRYBB2P1, MT-TN, SOBP, HHIPL1, NSDHL, SEMA6C, ZNF324, ZC3H8, HOXA-AS3, ATP6AP1-DT, NWD1, KCNJ11, LRRC75B, AL049780.2, ZNF714, ENSG00000227179, ZPR1, ENSG00000238275, PDLIM2, LINC00921, CYTIP, PPP2R2D, TNFAIP3,
AC040169.3, AC090527.3, RBM18, PPP2R5A, PRSS29P, KRT9, PDE7A, MIR6754, AC090826.2, ZBED5, CYFIP1, RAD23B, ECI2-DT, DNAL4, NDUFV1-DT, NFE2L2, ARHGEF11, RASAL2-AS1, MT-ND5, PCGF3-AS1, C12orf60, PA2G4, LRP6, ENSG00000230637, LOC105372988,
AP1G2, RPL7AP72, AC124066.1, PBX3, LOC100420386, LIME1, NXN, RFESD, CD22, SDF2, DAP, NCBP1, FAM120AOS, ZNF184, AC243829.1, SLC7A6, RELCH, ULK2, RPS4Y1P1, CD244, PAWR, P3R3URF-PIK3R3, MIR1255B2, CCKBR, ABCD1,
RN7SL170P, MADD, SLC38A5, LIX1L, MAN2A2, KRTAP3-4P, SLC20A2, ABCF3, ENSG00000229473, EVI5L, RNU11, MIR6720, GSN, ENSG00000227838, MCMBP, GYG1, ANXA11, FRG1CP, ENSG00000257539, LIN37, BTN2A3P, ENSG00000257477, AL031848.1, AL450344.3, ENSG00000259353,
BCL2L1, B3GALNT2, PPP2CA, WDFY3-AS2, AC017074.2, RAD51, ENSG00000222439, TMED4, MRPL24, LAMB2, AC010223.1, D2HGDH, ENSG00000280417, RXYLT1-AS1, AP3D1, YPEL4, ATOSA, ACLY, ASCC1, ITGA11, GIGYF2, ZNF140, RPL13P5, FAABTP, RPL7AP83,
STC1, XNDC1N, OXLD1, TRIM35, STXBP6, SCAT1, PPP1R35, PARD6B, HSPA1B, TINF2, AC020978.4, ENSG00000261202, HSP90B1, RAB24, DBI, ENSG00000273512, VPS37D, SUB1, ENSG00000277544, DNAJC9-AS1, AKIRIN1, PTCH2, EHBP1L1, HTRA2, TIMP2,
PRKCI, SDE2, H4C3, PRR11, SMIM14, PDHB, ENSG00000261420, ZNF286A, ANKS6, ENSG00000260927, ENTPD3, ENSG00000263798, ENSG00000227036, PCNX4-DT, GOLGA8A, LOC124900347, KIF6, SPC24, AL020996.1, CNDP2, ENSG00000239280, LTB, ENSG00000253618, LINC01291, ENSG00000228485,
PHF1, AL136982.7, RBM47, RNA5SP84, SNORD116-2, TYSND1, MCEMP1, CAPN3, ENSG00000246250, CKAP2L, NELFB, R3HDM1, RPUSD4, RUNDC3B, TPP1, ENSG00000254732, SMIM15, AC025283.2, ZCCHC7, ENSG00000267409, AKT2, RAD51B, ENSG00000238042, NRG1, ALOXE3,
DGCR11, H2AC14, THAP4, ARSG, LINC00667, CHD8, OSTCP1, PGP, HORMAD2, NSUN6, PRKCH, EML5, KRTAP9-1, RBAK-RBAKDN, LMAN1L, RNASE4, TMC6, AP000347.2, MCRIP2, ENSG00000229143, ENSG00000277511, SINHCAF, SNORD101, MSRA, PABPC4,
MDP1, NDUFAF7, SRGAP2, MTIF3, ENSG00000225650, MRPL54, ENSG00000225386, ZNF232-AS1, AC091027.1, PTPRT-AS1, CORO1B, STK4-DT, CEP120, PRKAR1B, PLA2G4C, CAGE1, C21orf91, OVGP1, TZMP1, ENSG00000270706, ULBP1, SEPTIN7, PPP4R3B, TPM4, GOT1-DT,
SNORD110, P3H3, DERL1, SP4, MATN4, MPHOSPH6, CASKIN2, AC011498.1, CCDC86, NPTN, ENSG00000237854, LINC02613, AC074212.1, RBBP8, SIGIRR, ARPC5, ATP13A4, ANPEP, APOC2, NUSAP1, RMND5B, ZNF23, PUM1, POP1, ZNF214,
PEF1, ZNF57, TRPM2, FBXW7, CPNE8, CCL23, SNRPA1-DT, RAB35-AS1, SEC14L5, TRPV5, RSAD1, ZSWIM3, SSH1, LOC100420214, SUCO, ABCA4, GALNT11, MRPL43, ARHGEF17, PDE4A, ARRDC1, TNFSF8, CCDC43, FOXP4, CBX8,
ENSG00000173366, BMPR2, TGFBR2, ENSG00000245330, MDH1, OGN, ZNF277, PARP16, KICS2, SCARNA2, ENSG00000178636, GALC, MIR7854, AL353052.2, GCNT1, RNF138, CACUL1, DNAAF3, GGA1, TMEM238, LOC105372710, GPAA1, ACTR3B, FHIT, AK5,
TEX53, CWF19L1, MRPL47, RPH3A, MAN2A1, UBE2E2-DT, ENSG00000276805, ENSG00000249065, AKR1E2, RPS6KA2, MIR6853, ENSG00000279865, PTCH1, NPFFR2, ENSG00000283179, HIGD2A, PDZD7, FAM117B, SLC49A3, KCNA6-AS1, ALLC, MAN2B1, ENSG00000268400, SNORA84, AL139287.1,
FICD, SLC27A5, SPTAN1, LOC124903436, CASP9, SLC26A2, ZNF527, COX6B2, GCLC, REC8, SGCE, DOCK3, CXXC5, OSBPL6, SLC60A2-DT, ADIPOR2, ACTR3BP2, SEPTIN3, SGO1, BCR, ARIH2, NDUFA13, MMADHC-DT, GRAMD1B, LOC100420020,
ENSG00000162840, AC136628.4, CUL9, FBXL14, LOC127814295, FLYWCH1, CYB561A3, LOC102723708, ENSG00000276089, AQP6, TLX1NB, ZGPAT, TOLLIP, NHLRC1, SORBS3, MAPK15, PPP2R1A, STRADA, HBP1, TPM1, ENSG00000186268, SAC3D1, AC012513.1, CYP1B1, AC092118.2,
REEP2, ENSG00000279753, PLEKHG2, CYLD, SMYD4, Z93930.2, LOC388282, GFAP, ENSG00000270255, ENSG00000273485, ABI3BP, AC114956.1, DRC3, NCBP2AS2, SNRPGP19, PFN1, ENSG00000251284, ENSG00000261332, MXD3, SMARCA4, AC139530.1, PSMD8, CHRM1, RBM34, TTPAL,
ENSG00000249189, AC026471.5, ENSG00000163156, ANKRD11-DT, RPS28P2, PIK3AP1, AC078929.1, ABCD4, NAA10, SMG1P3, HINT1, SETD9, OSGEP, LMNB1-DT, HAUS5, RAB40B, DMXL2, EVI2A, AC015802.4, LINC01664, LAMTOR4, H4C4, DYM, SUFU, AMZ1,
SIAH2, AC012150.1, SLC9A2, ZNF444, DERL2, BRAP, ENSG00000272931, GNB5, SCG3, PRLHR, RPL17-C18orf32, AC116025.2, TADA1, PIP5K1A, AHDC1, ABL2, KIAA0930, ZNF563, PRELID3B, HSF1, DDR1, MRPL37, GCSH, SENP8, ZNF76,
VPS29, C2orf48, SLC43A2, QARS1, CATSPERG, REEP4, AL389889.1, LOH12CR2, IPO4, PPP2R2C, ENSG00000225275, GUSB, CRYBB3, AL355310.3, SEL1L2, ENSG00000234336, B4GALT1-AS1, SNORA24B, ENSG00000243287, HOMER3, SH3BP5L, MTUS2-AS2, CLMB, SDHA, ADISSP,
AC091849.2, ENSG00000228242, RNU5D-1, ZMYM5, SLC39A6, CCNYL1, ZFYVE26, CPSF4, POMGNT1, NDUFS5, AC083880.1, SYNJ2, LRP5, PFAS, ZNF189, PANK3, EEPD1, ZBTB38, MYH3, C2orf42, AC135782.2, AIMP2, ENSG00000215448, ANKRD49, RNVU1-2,
GNB3, CHGA, CXCL5, FLVCR1-DT, TOR1AIP2, CCDC125, SAMD8, AC099398.1, AL662791.1, KIAA0586, PAN2, GPRC5B, CMC2, SENP6, ENSG00000265118, SOX11, USPL1, WNK4, DIAPH3-AS1, ACVR1B, ITIH1, ENSG00000236858, ZCCHC14, SUN1, SDHAP2,
CDK19, CLIC3, MARCHF10-DT, ENSG00000186184, NPFF, ABCA2, AL353708.1, RPL36P10, ENSG00000277766, SLC6A6, CDC25B, DCLRE1A, ENSG00000280420, ABCA8, NTAN1, ENSG00000247735, TOP2B, CPSF7, CAPN8, AD000671.3, LLGL1, BST2, MRPS31, CNR1, AC127002.2,
Z82249.1, CA5BP1, MIR3681, IPO11, MIR7-3, NECTIN3, GALNT10, CENPN, IL6RP1, ERBIN, UPF1, EBF4, INO80B-WBP1, TSPOAP1-AS1, PPTC7, STIM1, MIR3164, ZNF37A, ENSG00000228323, CHCHD7, ENSG00000235790, H2BC11, CELF4, ENSG00000270552, ENSG00000279407,
DNAH1, TMEM219, SRPK3, TSC1, KIR3DL2, ATG2A, C16orf95, POLH, ZNF687-AS1, ZNF319, ENSG00000227799, LRRC31, MGAT3, TOMM5, AC044849.1, EMX1, AC103591.3, LINC02449, ENSG00000255530, ALDH2, TRAPPC2B, ARHGAP9, ENSG00000261717, LINC03011, ZSWIM7,
C8orf34-AS1, TM9SF1, KCNH5, HMGXB3, LOC105372480, HES1, ATP5MF, RN7SL272P, ENSG00000197943, SNORD116-16, AC005609.5, GNE, CHERP, RPRD2, ISG20, SIRT1, KMT2C, ENSG00000235501, MRPS18C, TCTN1, C9, MCRS1, SCLY, MAN1C1, KDM1A,
AC007728.3, PRPF40A, LINC02181, MIR6821, ENO1, CEP192, E2F5, MTOR, ECI2, JMJD1C, AL158817.1, MIR3188, ODAD3, COPG1, ITFG1, DIP2A, MEGF11, HDHD5, LINC00467, CERK, JKAMP, SPPL3, TBX4, RPL35P3, NIPAL4,
HMG20A, PUSL1, RAP2A, MYLK, TMEM91, AC010336.1, MYMX, KPNA4P1, ENOX1, BRMS1L, PPP1R3C, OPN4, PEX19, EIF3A, CHRAC1, ZNF503-AS2, ENSG00000230187, MYO18A, LPCAT3, CCNT2, EP400P1, AKR1B1, DDIAS, GRPEL2, PLXNB1,
KLHDC10, CYP11A1, RPS19BP1, TRIM15, PIERCE1, CUEDC1, BICRA, DNAJB8-AS1, BTF3, ZSWIM1, ZFHX3, FBXL8, PCDH9, RMI2, ENSG00000234775, FRMPD1, MAL, RBM15-AS1, ENOPH1, SELENOF, MCF2L2P1, CSF2RBP1, C1orf174, ZDHHC14, DET1,
TOP3B, AC021713.1, ENSG00000275559, DDX28, ENSG00000241641, AKAP2, RAP1GDS1, DAPL1, CUEDC2, CROT, UXT, LMTK2, DDX39B-AS1, NANOS3, LOC100131557, CDIP1, VPS51, PSMD6, PHACTR3-AS1, TNFAIP1, PPARGC1B, LOC100287430, MTCO3P23, SEM1, ENSG00000175170,
VCPIP1, LINC00567, GDI2, ATP5F1D, BLCAP, H2AC13, KIAA2013, BEST1, BAHCC1, ENSG00000264187, ENSG00000274760, CCDC191, PCSK5, ZNF24, AL021707.1, VEPH1, EPS15L1, DIAPH1, PTK2B, AC007448.3, EIF4E2, COPE, GINS4, CDH4-AS2, GFPT1,
STOML3, ETFB, FZD8, EDRF1, ERCC6L2-AS1, LMTK3, RPS13, ENSG00000228839, AVPI1, YAE1-DT, PLEKHO2, ENKUR, OXSM, LOC105372725, FNIP1, AC027031.2, PIWIL4, ENSG00000257512, ENSG00000270177, GAS1RR, ENSG00000271022, ZFX-AS1, SPATA20, TWF1, WFDC1,
ENSG00000214189, FOLR3, PUF60, ENSG00000279011, AC104564.3, TJP1, MCM3AP, RGS9BP, SLC29A4, SEC61A2, SLC8A2, LGALS9, ARL2BP, FIZ1, FASTKD5, RBM14, MID2, ESR2, AC098828.2, RNF4, MAFA, DRD2, TLR5, ENSG00000265316, FADD,
BRPF1, RFXAP, PRKD2, SNORD35B, PRPF38B, TTC28, EIF2D, KLHDC4, GUCD1, GLDC, ZNF680, CASP2, ENSG00000255551, LYPLA2, INPP5J, MRPS24, CCDC174, TOB1, ENSG00000259788, ENSG00000282988, NR2E3, POLR3GL, SENP3, NEK9, MVD,
LIG1, TFIP11-DT, HINT2, STEAP3, HYI-AS1, DFFA, SIN3A, ATG9A, CEP57, MXD1, ACOXL, FCHO1, PABIR1, FZD1, RNASEH1-DT, ENSG00000232496, ENSG00000270427, TMEM70, GRB2, GCN1, CCDC28A-AS1, ZP3RP, CSF2RB, MYH7B, SLC35E3,
TXNRD1, CEPT1, ENSG00000271002, MYO1H, FABP5, MIA2-AS1, RGL3, ICAM5, NECAP1, TAF4B, PIGC, ENSG00000233797, ITK, STXBP2, PHYKPL, ENSG00000255054, MAP3K14, CHSY1, ENSG00000204060, GPR61, PLXND1, AC007375.3, RN7SL555P, UBE4A, CEP112,
RPS6KA4, TRAJ43, CCL15, RN7SL735P, AC132872.1, RSPH1-DT, CSNK2A1, RPL5, RHOA, ATG3, CYBRD1, MPHOSPH9, LOC101927793, ZNF696, SSU72, CPS1, FKRP, ENSG00000230530, ENSG00000225652, DUSP1, LINC02932, ENSG00000263212, MRM3, DNASE1, IL1B,
PLEKHG3, AC004637.1, RPL7AP40, POLB, Y_RNA, CCSAP, OR52P1, RPS12, ARHGAP31-AS1, AC084082.1, OGFOD1, EPHA3, ABHD12, ENSG00000261072, ZNF850-DT, ZNF8-DT, TPRA1, PFKFB4, MRPL49, OR52E6, EIF2AK1, GPBP1L1, AL162171.1, WAC, BCAP31,
NDUFB9, ENSG00000279035, SLFNL1-AS1, GABARAP, DNAJB6P5, ASB7, ENSG00000279679, PHKG1, LINC03013, RPL8, MIR3190, LIMCH1, FAM194C, TTC28-AS1, TENM4, FAM222A, CMBL, LRRC74B, KRT40, AP003119.1, AL133215.3, ENSG00000260213, ENSG00000188850, ELF3, GLULP1,
ANKRD12, INSIG2, RFX5, EIF5B, ENSG00000230061, STARD4-AS1, ENSG00000268870, PPIL2, ZNF670-ZNF695, LARP4B, AC010654.1, RNU6-582P, IL4I1, ENSG00000235848, RABEP2, PPP3CA-DT, C15orf40, ENSG00000270335, DYNC2I2, MIR27A, VTI1B, SPNS3, APBB1, LIX1L-AS1, ACAP2,
MINDY2-DT, APOM, MIR6816, APP-DT, APP, TMEM18, SLC12A2, MGAT5B, ENSG00000244513, VTRNA1-1, MSH5, LINC00616, MYH9-DT, CYP2T3P, IPO5, CCDC138, ZIK1, RFX1, ENSG00000225869, GIPR, RN7SL150P, ENSG00000248552, CLCN7, TEDC1, CELP,
ZBTB10, ENSG00000224579, ENSG00000280449, MRPS35, ENSG00000280603, AARS1, AL592430.2, SMARCD3, ZDHHC20P3, COL4A2, HYI, COL16A1, MEIS2, RPL18, MBOAT7, RPS5, LPO, ANGPT4, CA13, ENSG00000267526, ID1, ENSG00000267261, SERBP1, ENSG00000255568, JAK2,
RPAP3, NUF2, ENSG00000198948, NOL4, PRRC2A, KIF2B, FBXL16, TEX10, PSTPIP1, SLC12A8, ATP6V1H, GORASP2, MCCC2, ITGB1, ANLN, ENSG00000218175, TOMM40, RAB15, CHKA, ENSG00000273331, VGLL3, ANKRD44, GALNT17, RPL6, AC022509.3,
AC027682.5, MASP1, DEMA1, PKNOX1, ZNF638, YPEL3-DT, SYT9-AS1, SLC25A46, TEX264, PCGF3, SLC1A2, ENSG00000149557, FGD4, KRTDAP, ENSG00000235494, AC078909.1, CSTF2T, LOC101927687, PTPN6, RNF139-DT, NECAB3, OSTF1, TJP2, ATP10D, TEX261,
SH3YL1, DYNC1LI1, HYAL2, OGDH, RAPH1, AC104985.2, THSD7A, CHCHD2P5, SMARCAD1-DT, AVP, RHBDD3, VPS26C, CALM1, FCHSD2, CA2, IER5, TRUB2, INTS13, LOC101928965, AGFG2, ARGLU1, ENSG00000275646, LAMB4, ENSG00000251535, CATIP-AS2,
DRD5, POLR3F, TNRC6A, MLEC, THAP9-AS1, ZNF544, SLC45A4-AS1, FLVCR2, ZNF839, SMCR8, ARHGEF12, AC078852.1, ENSG00000219604, PEX26, LRP1-AS, TMEM60, NF1, RPL5P34, LOC105377730, SEPTIN5, ENSG00000254886, HS3ST5, ENSG00000196295, MYO1G, FASN,
BTBD3, ENSG00000232502, MFF, AC078802.1, CFAP61, TRIM62, AC130343.2, NHLRC2, EMC9, PINK1, RNFT2, SLC46A3, CDCA4, SLCO2B1, PELP1-DT, AKNAD1, ENSG00000267287, OIP5-AS1, KLHL24, INMT, HACE1, RAD1, RNF157-AS1, ERCC5, ENSG00000276426,
ENSG00000255947, MYO1D, CHEK2, ENSG00000213731, ICMT, RAB11FIP4, KRT15, ENSG00000240063, ENSG00000186854, PITPNM1, PHF5A, IFRD1, MACC1, UNG, ENSG00000253720, DUT, AP000721.2, AL512604.3, AL022328.1, AP1B1, MRPL20-AS1, MRPS16, SOS1, ZNF800, CAPN7,
PSTPIP2, GS1-24F4.2, ZNF295-AS1, LRBA, OR52H2P, SLC25A39P2, AP3B1, ENSG00000245750, CHDH, SERPINB7, PAK2, LRRN2, ABCA3, TEP1, BRAF, ENSG00000204685, AC009560.1, RACGAP1, ACAA2, MIOS, ENSG00000258777, RN7SL200P, POLM, HHAT, VASN,
SMIM45, SEMA4A, ANKRD34A, TULP4, NCKAP1, FBN3, FAM120A, PYGL, BAG5, TUBG1, AGMO, PRKAB1, LOC100130357, ENSG00000224616, NSA2, RN7SL260P, LINC02371, YPEL2, CD53, AC005332.4, PRKCG, PPM1N, UTP11, NRAS, AEN,
SEC31A, FSCN1, IFNL4, UXS1, SPATC1L, XTBD1, PPL, AC011498.3, LINC00974, IPO8P1, MIR3621, LL0XNC01-250H12.3, ENSG00000224963, BTN3A2, TBC1D23, ZNF273, EXTL3, BICD1, ENSG00000276664, SLC16A3, AC026691.1, BAZ1A-AS1, MPPED2, ENSG00000267416, HERPUD1,
RNU6-905P, RN7SL108P, IFRD2, SDHAF2, RNU4ATAC, CORO2A, SRSF11, CSPG4P13, ENSG00000237294, RNU6-667P, NAT9, AC097641.2, LTO1, VSIR, NCOA2, SCGB1A1, ZNF574, FOXA1, ETV1, NUP54, RIOK1, WDR13, SLIT3, STT3A-AS1, PRDM4,
CRY2, DLST, CKS2, SMIM20, CTRB1, TRAPPC4, HIPK2, TEDC2, GMPPA, SLC35A5, TSPAN18, LOC105371735, SPAG4, RPL36AL, OSBPL1A, AKAP1, ENSG00000255073, ENSG00000205794, EID3, IFNAR2, MTPAP, BTG2-DT, ENSG00000245958, MAGI1, NGEF,
KIF1A, AL355001.2, ZBTB48, SF3B1, VWA7, PODNL1, POLG, ENSG00000255583, PSME1, CXXC4-AS1, AC004771.4, LOC124900562, UBE2D2, TRBV4-2, TRAF2, ECI1, RN7SKP226, TIMM13, RC3H2, ENSG00000283515, NTMT1, DUOX1, RBM23, HEXIM2, PRR18,
PI4K2B, TWF2-DT, NME1, ZNF524, VCP, MORN4, SPOCD1, AC026367.3, XXYLT1, H2BC13, ENSG00000234274, ENSG00000182621, SF3A2, IQCH, TXLNA, NUDT11, LOC105369728, ENSG00000234192, ARHGAP19-SLIT1, NDUFA10, RN7SKP239, THG1L, TBC1D3P2, BAZ1B, ARMC5,
PIN1, AC120498.8, TCAIM, CHMP2A, ENSG00000259164, BLOC1S1, GTPBP1, AC009163.7, SUDS3, PSMC5, MTHFSD, ACP3, ENSG00000244627, AL137246.2, SMIM31, KHDRBS3, MOCS2-DT, BRSK1, KIF2C, ENSG00000264575, MYH11, GALNT15, PATL1, GPER1, ENSG00000258569,
UGDH, CRYBB2, POC5, RAD54L, IL17RC, MAFK, ENSG00000249650, NTAQ1, HYKK, RPL32P3, YTHDF1, SH3BP5, LINC01565, R3HDM4, PPAN, ENSG00000279879, ANP32B, BHLHE40-AS1, PPFIA4, KMT2A, BTG3, DENND1B, PTGES2, CHCHD4, CGGBP1,
SH3BP1, L3MBTL2, ZFAND3, ZNF613, MAMLD1, MIR6880, ENSG00000229388, KLLN, MIR3199-2, NOP10, YWHAB, LINC01494, ENSG00000278144, HOXA11, AC010451.2, ENSG00000234170, CACNA1I, MTTP, FAM239C, ENSG00000215440, MIR1976, MRFAP1L1, SLC35F2, ZFP36, CRLS1,
OR2W4P, AC004825.2, ENSG00000205464, ENSG00000181222, RNU6-366P, APPBP2, PDCD6IP, PCSK6, ALDH4A1, ENSG00000260488, NAGK, THOC3, CD276, CD164, INCA1, ALKBH2, DCTN1-AS1, ENSG00000237863, AC022007.1, LINC01843, LRRC8D, LINC01635, POM121C, ENSG00000259580, MIA3,
LOC105375875, TXLNG, SYT7, SRSF3, RNF19B, ACKR5, AC090360.1, PAPOLA, MORN2, ENSG00000215512, TBC1D22A, SLC35F3, LINC00303, AC008760.2, HDAC4, PRDM11, CABLES2, ENSG00000277460, AC105180.1, ANKRD37, TIMM29, ENSG00000280089, CDKN1C, RTEL1P1, ENSG00000271697,
MIR4281, RETREG2, GSTP1, TEX28, LINC02018, HJURP, CSF1R, BRIP1, ATAD3B, ENSG00000248015, PPHLN1, PDIA4, RPS10, CDK5R1, HNRNPH2, ABI2, ENSG00000215049, SKA2, PXK, TTC9C, CDK5R2, SNORD33, PPM1L, SLC2A8, IVD,
ACTR8, ALDH1L1, ALAD, EIF3B, IDUA, TTC12-DT, MIR6826, RAB32, ACOX3, PAQR9, SULF2, ENSG00000235237, CYRIA, INTS6-AS1, BARD1, IP6K3, PPP6R1, SLC5A10, DVL1, SRP14, ELMOD3, RABGAP1L, ENSG00000230910, MICB, AL590787.1,
NENFP3, ENSG00000260774, LOC283038, ENSG00000226435, LAMTOR3, MAP3K6, TGM7, AC005523.1, HLA-F-AS1, PRRC2C, NANOS1, WIPF1, ENSG00000279144, ENSG00000224476, DECR2, ENSG00000254223, CCDC51, ENSG00000272556, ANKMY1, SPHK1, LZTFL1, LILRA5, ENSG00000123870, PLIN2, ENSG00000273184,
POLR1A, CNST, BLM, LINC01962, ST13P20, GNAO1-DT, ENSG00000260342, CDC37L1-DT, ENSG00000260338, EPS15, SEPHS1P6, MIR4492, RAB5IF, VIPR1, ENSG00000261092, IFT70A, PCDHB17P, CCNC, IL4R, PEDS1, DCAF6, CEND1, FLVCR1, ISOC2, AL358115.1,
ENSG00000231441, LINC03235, MIEF2, UBE2R2, ENSG00000260219, GCKR, ZNF326, LOC107986277, MON1B, SLC50A1, ZIM2-AS1, ATP6V1C1, DHX40, RNU7-7P, CEP19, TTC24, MBOAT4, H2AC17, NUDT7, RND1, SLC25A5P5, MIR5687, CLRN3, SARDH, VARS1,
ERG28, NOL8, ENSG00000253897, RNU6-799P, ENSG00000266929, PIWIL1, SCAPER, LMBRD1, ENSG00000228801, SH2D4A, ESYT3, TMX2-CTNND1, DIP2B, ADNP2, TDRD1, AC132217.1, RFNG, CABLES1, RN7SL825P, NXPE3, ENSG00000273340, PSMC4, EPC1-AS1, RPGRIP1L, THNSL2,
DDC-AS1, ENSG00000272273, GALK2, NOVA1-DT, CDHR3, CERS6, ZNF451, ENSG00000232218, TRIP11, TNFRSF12A, SNORD37, MIR188, NDST2, RPS6KL1, ENSG00000259595, ENSG00000274903, COG5, CLTA, TRAPPC1, ENSG00000272384, TMEM52, RANBP3, ENSG00000235647, TAB1, SMG1P5,
DOT1L, AC006449.6, STC2, ZDHHC5, FARP2, ALAS1, SLC11A2, SLC25A45, ZNF33A, UCK2, JAG2, EFNA1, UBXN6, PVT1, TCF4, DNMT3A, GTF3C2, HMGN1P10, CEP57L1, ARFRP1, SPC25, STRIP1, NUDC, NOTCH3, SLC17A5,
RBM26-AS1, ANKRD26, FMOD, ATP6V1E1, AC015912.3, NDEL1, NOL12, LIPA, AASDHPPT, LEMD3, LBR, PDCL, VASH1, SCUBE1-AS1, TAFA4, ROCK1, ITFG2-AS1, ZNF639, ENSG00000276784, MKLN1-AS, CNNM4, LOC105376350, PTGES3L, NUP85, AC068473.5,
AC100872.2, FUNDC2, SNX8, PCDH15, PFDN6, TBC1D8-AS1, TRIB1, ENSG00000263917, DNAJB5-DT, LINC01231, CSTBP1, RAB35, WFIKKN2, CYP2W1, AKR7A2, DUSP2, GGT7, ENSG00000259556, AC107398.2, ZFYVE9, TIFAB-AS1, AGK, CCDC137, TMCO6, VEZF1,
TSACC, ISG15, CDKN2D, ACSS1, RABEP1, RIPOR3-AS1, BMERB1, SUSD6, TRPC6, TARS3, SMCO4, ZDHHC16, TMEM126B, SYNJ2BP, LNPEP, CYB5R1, POMT2, AC007527.1, ENSG00000232725, STAG3, HK3, ZMAT5, POLR3B, CHD5, ENSG00000254791,
AC112236.2, CYB5R2, ZNF471, TBC1D5, YBX1, AC010983.1, THBS4, TMEM203, ASPHD1, ENSG00000269035, ACOX1, LINC01176, ADAM22, WDR36, NLK, ENSG00000235363, PIGS, PLCH1, GPR101, PXDN, VDAC2, ALX4, ENSG00000278077, FEN1, PCYT2,
AP001208.1, SLC30A3, ENSG00000271576, VSTM2L, ENSG00000280291, SFTPC, ENSG00000260007, TBX6, GRK6, ENSG00000264714, SH3GLB2, EIF3G, ARHGAP30, SET, POGK, TRPM4, CCDC126, NUTF2, ANO10, LINC02139, HPS4, SGTB, SIRT6, KRT73, AC122710.1,
LDB2, LINC02369, ZNF678, ENSG00000283367, TRAK2, SAA2, BRWD1P3, CELSR1, MRPL50, SPN, NMRAL1, SNORD32A, SLC30A10, CYP2A6, TMEM132C, LINC03022, TOP1, ZDHHC3, TMA7, INAFM1, IFI27L2, NCDN, ENSG00000259546, RARS2, ZBTB9,
KPNA3, MRGPRG, FOXP1, TDP1, RAB6A, HSPA12A, GSTZ1, CD47, LY6E, TDRD7, CFB, DANCR, ENSG00000252190, USP32, EPS8L1, AMACR, DISP2, MIR6722, KDM5A, ENSG00000272346, LINC01397, ANP32E, BMF, STRN4, SSR4,
COPS6, PTRHD1, MYBPHL, LOC286083, GARNL3, PLK5, AC027088.1, UNC5CL, ENSG00000203307, STK38, DPY19L2P2, ENSG00000254114, SORCS1, HAR1B, CLSTN3, YARS1, LCORL, MLF2, ENSG00000215478, LOC124903956, GDF15, AC091588.1, MKRN1, KDM4A, NCKIPSD,
AC068831.6, PSMG2, ARID4A, ENSG00000227857, FRAT2, BPI, AP003059.2, BPIFB6, TPST1, RPS24, SLC35B3, OS9, BCL9L, NAGLU, SNORD27, ENSG00000234872, ING4, SDHAP1, BCL7B, SH3PXD2A-AS1, RNU6-450P, SPOP, MTMR1, ZNFX1, ZNF398,
NRSN2, PCARE, ENSG00000237417, CCDC74B, NRF1, KRT23, PPIB, TPGS2, UBXN11, CKAP5, MBNL1, GSS, TP53I3, AL160291.1, B4GALT7, ENSG00000253125, ST7L, SAXO4, ZMYM6, SCARF1, GNG7, ENSG00000235021, KLRC1, NPRL3, SREBF1,
ZNF304, ENSG00000227135, SNORD55, ENSG00000280129, CYTH3, PHF7, PSMC6, MARK2, ENSG00000259162, BORCS5, PTPN7, ING5, NET1, BACC1, ABCC3, FXN, CABCOCO1, CCER2, NDUFA7, NSD2, CHAMP1, BFAR, H2BC7, AC084024.3, MINK1,
LOC107986208, PRKAG3, CBFA2T2, MLLT3, PMEL, UFD1, CDR2, ZMYM2, USP19, ULK1, CLCN3P1, NME6, SNX17, DGAT1, RPL23AP75, BYSL, SMG9, ZNF608, ACP5, GCA, SELENOP, FKBP10, SNHG20, AL358781.1, ENSG00000251508,
SNHG10, ADSS1, GSDME, AC106028.2, SSR3, ENSG00000239332, ARL6IP6, FHIP1B, CAPN15, SLC35B1, OFD1, ENG, SCRN2, SPEG, RUFY4, GOSR1, AC096996.2, ALG5, AC087399.1, ALKBH8, RNU1-142P, CTSD, CCN5, ZNF320, DYRK3,
AL451085.1, ORAI1, FRS3, MIR4453HG, AC007333.1, VBP1, DENR, ITSN2, FER, ASB1, MPZL1, AL158196.1, FUBP3, MUC13, C17orf100, HMGCS1, FDXACB1, DLGAP1-AS6, RCBTB1, AC027682.2, TFPT, SNCAIP-AS3, EFL1, RNA5SP259, DTWD1,
NR3C1, SLC20A1, OXR1, UNC45A, RRAGC, XPO5, ENSG00000174403, TYMSP2, HMBOX1, ZSCAN31, KCNQ3, ENSG00000245694, ENSG00000239569, MIR6877, ADAMTSL4, YBEY, AC027644.3, TSKU-AS1, ZNF257, GHRHR, EIF4E3, NUP93-DT, ARHGAP5, TMEM277P, ENSG00000270269,
MARCHF7, SLC52A3, ZFHX3-AS1, YLPM1, ENSG00000229559, INTS6P1, NELFE, AL357140.2, LINC02253, NT5M, ENSG00000258311, ENSG00000229539, KSR1, UBXN8, USF3, LOC105371508, LDLRAP1, MGAM2, CEACAM22P, LONP1, ZFP36L1, AC104534.1, NRN1, ENSG00000278013, ENSG00000267471,
AP002478.2, FAM193B, ENSG00000239544, RPL13, STARD3NL, PKN2, GPRC5A, NPM3, ENSG00000217408, ENSG00000280401, RIOK3, SYDE2, LOC124902337, ANKRD36C, ZNF230, CDS2, IGSF11, LIN9, ENSG00000279391, MTMR14, AC115618.1, RNA5SP382, ENSG00000269811, IQCH-AS1, HHLA2,
RPS17P1, ENSG00000283602, ANAPC5, SMC3, ENSG00000253917, TMED3, CNOT2, RPL18A, ENSG00000227227, DRC4, AQP1, RASGRP2, ERLIN2, PTPN21, AC021534.1, WDR24, SURF1, ZNF341-AS1, CTDP1, PMS2, ZNF217, SSNA1, HECTD2, PKD2L1, C1QTNF6,
MASTL, STK3, PDCD11, SIAH1, LHX9, EXOC4, CROCC, GPI, PWWP3A, KLHL8, DGKE, DUOX2, UNC5A, INO80E, ENSG00000259132, NAXD, AC013394.1, NANOGP8, MIR3157, LINC03078, LOC105374409, LINC01093, EPB41, SIX1, ELOVL1,
ZNF101, RALGDS, COQ2, ENSG00000264589, RBL2, PARPBP, ANKS1B, MIR4277, AKT1S1, AMY2B, ENSG00000231585, KDM2A, KMT2B, AP000431.2, TMEM205, PDPR2P, SULT1A1, ENSG00000232104, FARSB, ATL2, RNU4-82P, ATP6V1G1, ADAM10, PWP1, ACTG1P14,
UBE2O, CFAP73, INSR, NUP50-DT, E2F1, ENSG00000258446, DNAJC19, ENSG00000230185, SUPV3L1, ENSG00000270611, SLC36A1, TMEM150B, AL139316.1, MCM3, ZNRF1, ENSG00000236347, CREG2, ENSG00000270929, KIAA1191, ZMYND19, DNAL1, EDEM1, ENSG00000243766, CALCRL, NFKBIB,
AC010511.1, EPC1, SPRED2, MGA, ACP1, ENSG00000278404, INTS14, PIK3IP1, AP1G1, C1QL2, CP, PARD6A, BIN2, DVL3, OLMALINC, KRTAP10-1, SYBU, TMEM41B, L3MBTL3, RERG, MGST1, TAOK2, AGBL1, KRAS, GNMT,
RNF111, BRI3BP, MIR6735, ATP9B, TMEM266, SKIC8, CIPC, ENSG00000275071, LPIN1, TOPORS, NDNF, PFDN5, PPFIA3, RAB11AP2, APRT, UBE2S, MYDGF, AKAP8L, EPN3, HMCES, CASTOR3P, TRMT13, CACNB1, ENSG00000271134, TMEM63B,
ENSG00000247699, SYTL4, WDR64, AL121672.1, XRCC5, LINC02171, NUMA1, ECHDC2, MRFAP1, MIR218-2, COA7, ENSG00000272772, RNA5SP283, ENSG00000259347, TAF1B, TSG101, ENSG00000254699, DDX52, IGSF9B, CLIC1, LIFR, RPL22L1, ENSG00000258457, SRGAP3, DHRS4L2,
NDUFA8, ENSG00000272734, GID8, AC025262.1, ENSG00000213433, MAPK1IP1L, ORMDL3, ODAD1, BBOF1, STAT6, EXOC7, LINC01630, STARD9, MFNG, CYP51A1, NCOA5, MAPK7, CLPP, RPL26L1, LINC01559, CIMIP4, FBXW8, ZBED11, DEFB116, MAP3K7,
AC010632.1, TLDC2, RTL10, LINC01605, CCDC87, ZNF526, PLPP4, AC012313.7, CFAP221, GLYCTK, RLIG1, PRCP, SSRP1, ATP1A3, MRPS33, HDGF, ENSG00000232668, ZNF436-AS1, CNEP1R1, IRF9, AHSP, ANKMY2, ENSG00000253319, TBX20, TMEM39A,
LINC00052, TCERG1L, ABCD1P2, AL136501.1, PIF1, KAT6B, RAB7B, ENSG00000264920, PLAT, FLNB, ENSG00000242537, YRDCP1, ENSG00000230122, EIF4H, ZNF204P, TBC1D3P1-DHX40P1, MIR3678, PMPCA, AC005921.2, AC107074.1, FBXO25, ENSG00000230952, SRCAP, C9orf72, CTBP2,
AGPAT1, BDKRB1, TAS2R40, RFFL, BNIP3L, LRRC47, RPL41, RFX2, RNF44, NNT, RPS27L, RN7SKP193, SKIDA1, BANF1, ATF7-NPFF, SCN5A, ITGB1-DT, ADAR, RNU6-858P, KIAA1328, ENSG00000255267, MIR4449, DTX3L, ENSG00000268997, RILP,
CAMK2B, LINC00837, GBA1, PDGFRA, CREBBP, AGTR1, AC091078.2, PSMC2, SNHG1, ZNF611, CLPTM1, RPL15, ATP6V0E2-AS1, PLBD2, NDUFB4P8, ATXN7L3B, TMEM141, DLGAP4, DYNLL2-DT, LRRC46, MAPK14, GRHL2, ENSG00000257402, SLC16A14, PARP6,
ENSG00000249540, MIR302E, CDC25C, SRSF7, PEX13, DNAH6, ADGRB1, CELF5, ENSG00000283366, GNB4, ATP7B, PIK3CA-DT, GTF2IP12, AC078846.1, ENSG00000273129, ADPRS, VTI1A, DDX11, NRXN1, FRA10AC1, WDR27, TMEM127, FAM156A, SDF4, ENSG00000260521,
MIR3661, AP001269.4, DCTN4, DLC1, STAT3, SYT9, RN7SL612P, CECR3, RIBC2, C4orf46, FBXO32, CADPS2, NT5DC2, RSPH14, ENSG00000239969, ENSG00000236480, VPS26B, RGS14, HCFC1, RNU6-485P, ENSG00000235040, CBX7, CCDC15, TGDS, SRRM2,
GIHCG, AL133232.1, ZNF22-AS1, AC139493.2, SMARCC2, LINC01730, ENSG00000249141, ENSG00000238045, HIRA, WARS2-AS1, UBE2N, MEA1, C3orf70, AC018695.4, TRPM6, ENSG00000224860, COX20, TCAF1, AC087894.2, SNORA48B, PPP1R18, NRBP1, ENSG00000253981, RNU6-190P, MARS1,
TADA3, RN7SKP35, PPP1R10, ZNF785, ENSG00000215878, CTHRC1, TMEM114, PPCDC, ENSG00000237864, MCAT, CCL22, NELFA, CREB3, GTPBP8, GORASP1, OR5V1, MT-TY, GAK, RNA5SP333, ENSG00000264772, GOLIM4, ATG101, KLC3, GMPPB, ENSG00000261595,
KIF15, EEF1GP8, MEIS3, GLO1, ZNF689, SLC45A1, WBP11, PPOX, GNA15, CRTAC1, AC137630.3, ARHGAP29-AS1, CSNK1G2, PPP1R1AP1, HDLBP, C17orf67, ENSG00000251356, ADTRP, ENSG00000259641, SLC66A1, ATP11A, PPAT, LYPLAL1, STAT5A, SAP130,
RPS26P31, ILK, COQ10B, QRSL1, ADCY3, RGP1, TRAF3IP2, RN7SL291P, MYO1F, MMADHC, TNFRSF1A, ZHX3, MOV10L1, ADAM3A, NUDT1, MYEOV, TIMM22, SDAD1, CDK6, SGSM3, ENSG00000279444, LOC100130587, ENSG00000236777, CCDC61, FERMT1,
TAP1, ENSG00000230882, DPH2, DHX30, RPL35AP3, GDE1, SPOUT1, FPGS, PTP4A1, DUSP13B, RHOC, FO704657.1, PVALEF, KIDINS220, ELOVL2-AS1, MTERF1, LARS1, ELL, ENSG00000229155, ENSG00000257407, TSR3, RAB40C, RAI14, ZFTRAF1, INIP,
TSPYL6, ENPP4, RPL7L1P8, ENSG00000253553, ENSG00000231294, TUBGCP6, VN1R5, CSGALNACT2P1, ZNF618, HDIP1, AC090948.2, ZNF558, MIX23, ENSG00000270761, ENSG00000233825, MFGE8, ZNF747, NSF, KLRG1, GPC2, ARFGEF2, ANXA2, LINC00839, UBN2, ANAPC10,
UHRF2, AAGAB, AL160313.1, SLC24A1, ZNF519, PRUNE2, LINC02723, MTFR1L, TMEM165, EIF2AK3-DT, GPS1, ENSG00000273734, KRABD5, RPS10-NUDT3, PIGP, ENSG00000226819, ZBTB12, LOC101928053, RNU6-992P, ELOB, TAF7, SNRNP70, ENSG00000269800, MIR4482, BLVRB
